Hypertensive crisis
Homo sapiens, Human Phenotype Ontology gene annotations

Identifier: HP:0100735
Parent terms: is a Hypertension

Genes with this phenotype in their diseases (37):
- VHL (von Hippel-Lindau tumor suppressor): Hereditary pheochromocytoma-paraganglioma (ORPHA:29072, occasional); Sporadic pheochromocytoma/secreting paraganglioma (ORPHA:276621, occasional)
- COMT (catechol-O-methyltransferase): 22q11.2 deletion syndrome (ORPHA:567, occasional)
- NF1 (neurofibromin 1): Hereditary pheochromocytoma-paraganglioma (ORPHA:29072, occasional)
- MAX (MYC associated transcriptional regulator X): Hereditary pheochromocytoma-paraganglioma (ORPHA:29072, occasional)
- SDHD (succinate dehydrogenase complex subunit D): Hereditary pheochromocytoma-paraganglioma (ORPHA:29072, occasional); Sporadic pheochromocytoma/secreting paraganglioma (ORPHA:276621, occasional)
- MLX (MAX dimerization protein MLX): Takayasu arteritis (ORPHA:3287, very frequent)
- EPAS1 (endothelial PAS domain protein 1): Sporadic pheochromocytoma/secreting paraganglioma (ORPHA:276621, occasional)
- HLA-B (major histocompatibility complex, class I, B): Takayasu arteritis (ORPHA:3287, very frequent)
- HLA-DRB1 (major histocompatibility complex, class II, DR beta 1): Diffuse cutaneous systemic sclerosis (ORPHA:220393, occasional)
- SDHB (succinate dehydrogenase complex iron sulfur subunit B): Hereditary pheochromocytoma-paraganglioma (ORPHA:29072, occasional); Sporadic pheochromocytoma/secreting paraganglioma (ORPHA:276621, occasional)
- FH (fumarate hydratase): Hereditary pheochromocytoma-paraganglioma (ORPHA:29072, occasional)
- MDH2 (malate dehydrogenase 2): Hereditary pheochromocytoma-paraganglioma (ORPHA:29072, occasional)
- KIF1B (kinesin family member 1B): Hereditary pheochromocytoma-paraganglioma (ORPHA:29072, occasional)
- DLST (dihydrolipoamide S-succinyltransferase): Hereditary pheochromocytoma-paraganglioma (ORPHA:29072, occasional)
- SEC24C (SEC24 homolog C, COPII component): 22q11.2 deletion syndrome (ORPHA:567, occasional)
- SDHA (succinate dehydrogenase complex flavoprotein subunit A): Hereditary pheochromocytoma-paraganglioma (ORPHA:29072, occasional)
- CCR6 (C-C motif chemokine receptor 6): Diffuse cutaneous systemic sclerosis (ORPHA:220393, occasional)
- RET (ret proto-oncogene): Hereditary pheochromocytoma-paraganglioma (ORPHA:29072, occasional); Sporadic pheochromocytoma/secreting paraganglioma (ORPHA:276621, occasional); multiple endocrine neoplasia type 2A (OMIM:171400, 1/2)
- DNMT3A (DNA methyltransferase 3 alpha): Sporadic pheochromocytoma/secreting paraganglioma (ORPHA:276621, occasional)
- CAV1 (caveolin 1): Diffuse cutaneous systemic sclerosis (ORPHA:220393, occasional)
- UFD1 (ubiquitin recognition factor in ER associated degradation 1): 22q11.2 deletion syndrome (ORPHA:567, occasional)
- GP1BB (glycoprotein Ib platelet subunit beta): 22q11.2 deletion syndrome (ORPHA:567, occasional)
- MYMX (myomixer, myoblast fusion factor): Carey-Fineman-Ziter syndrome (ORPHA:1358, occasional)
- IRF5 (interferon regulatory factor 5): Diffuse cutaneous systemic sclerosis (ORPHA:220393, occasional)
- SLC25A11 (solute carrier family 25 member 11): Hereditary pheochromocytoma-paraganglioma (ORPHA:29072, occasional)
- SDHC (succinate dehydrogenase complex subunit C): Hereditary pheochromocytoma-paraganglioma (ORPHA:29072, occasional)
- RREB1 (ras responsive element binding protein 1): 22q11.2 deletion syndrome (ORPHA:567, occasional)
- MYMK (myomaker, myoblast fusion factor): Carey-Fineman-Ziter syndrome (ORPHA:1358, occasional)
- HIRA (histone cell cycle regulator): 22q11.2 deletion syndrome (ORPHA:567, occasional)
- TLR7 (toll like receptor 7): systemic lupus erythematosus 17 (OMIM:301080, 1/3)
- JMJD1C (jumonji domain containing 1C): 22q11.2 deletion syndrome (ORPHA:567, occasional)
- IL12B (interleukin 12B): Takayasu arteritis (ORPHA:3287, very frequent)
- SDHAF2 (succinate dehydrogenase complex assembly factor 2): Hereditary pheochromocytoma-paraganglioma (ORPHA:29072, occasional)
- CCN2 (cellular communication network factor 2): Diffuse cutaneous systemic sclerosis (ORPHA:220393, occasional)
- TMEM127 (transmembrane protein 127): Hereditary pheochromocytoma-paraganglioma (ORPHA:29072, occasional)
- ARVCF (ARVCF delta catenin family member): 22q11.2 deletion syndrome (ORPHA:567, occasional)
- TBX1 (T-box transcription factor 1): 22q11.2 deletion syndrome (ORPHA:567, occasional)
